GO term: regulation of G protein-coupled receptor signaling pathway
Species: Canis lupus familiaris
Database: Gene Ontology annotations
Description: Any process that modulates the frequency, rate or extent of G protein-coupled receptor signaling pathway.
Identifier: GO:0008277
Synonyms: regulation of G protein coupled receptor protein signaling pathway; regulation of G protein coupled receptor protein signalling pathway; regulation of G-protein coupled receptor protein signaling pathway; regulation of G-protein coupled receptor protein signalling pathway; regulation of G-protein-coupled receptor protein signalling pathway; regulation of GPCR protein signaling pathway
Parent terms: is a regulation of signal transduction
Regulates: regulates G protein-coupled receptor signaling pathway
Child terms with annotated genes: regulation of opsin-mediated signaling pathway (5); negative regulation of G protein-coupled receptor signaling pathway (41); positive regulation of G protein-coupled receptor signaling pathway (20); regulation of dopamine receptor signaling pathway (6); regulation of adenosine receptor signaling pathway (3); regulation of chemokine-mediated signaling pathway (4); regulation of thrombin-activated receptor signaling pathway (2); regulation of adenylate cyclase-inhibiting adrenergic receptor signaling pathway (1); regulation of adenylate cyclase-activating G protein-coupled receptor signaling pathway (13); regulation of angiotensin-activated signaling pathway (1); regulation of phospholipase C-activating G protein-coupled receptor signaling pathway (5); regulation of G protein-coupled receptor internalization (1); regulation of endocannabinoid signaling pathway (1); regulation of opioid receptor signaling pathway (1)
Aspect: biological process
Evidence codes: IBA biological aspect of ancestor; IEA electronic annotation

Genes annotated directly (1):
- KCTD21 (potassium channel tetramerization domain containing 21): involved in, IBA

Genes annotated directly: involved in, IBA; IEA (9):
USP20, ZDHHC3, RGS12, GIT1, KCTD8, KCTD16, KCTD12, GIT2, ZDHHC7

Genes annotated directly: involved in, IEA (15):
PDC, RGS11, ARRB2, PDCL, RGS14, RGS7, RGS10, RAMP1, FRMPD1, RAMP3, RGS9, RGS6, GPR158, RAMP2, ARRB1

Further genes annotated to more specific terms (64):
A0A8I3PKQ4, ACKR5, ACP3, ADA, ADRB2, AGRP, ARR3, ASIP, ATP2B4, C3, CAMK2A, CAV2, CRTC3, CRY1, CXCL8, DRD3, F2, GAS2L2, GPER1, GRK1, GRK2, GRK3, GRK7, GRP, GSK3A,
GUCY2D, INPP5A, LOC102154767, LOC119864477, LRRK2, MGRN1, MRAP2, NECAB2, NOS1, PADI2, PALM, PDE2A, PDE3A, PDE6G, PDE6H, PHB1, PKD2, POMC, PPP1R9B, PPP3CA, PRKCB, PRMT5, RGS1, RGS13, RGS16,
RGS18, RGS2, RGS21, RGS4, RGS5, RLN3, RPGRIP1L, SAG, SERPINE1, SH2B3, SLC24A1, SLIT3, SNCA, VPS35
